Mfsd11 (major facilitator superfamily domain containing 11) (part 4 of 4)
Mus musculus, TFLink, small- and large-scale evidence

Targets, continued:
Lmln, Sgpp1, Tll1, Mtmr6, Gm8206, Acadl, Prkra, Fpgt, Abhd5, Polr1h, Egfr, Dyrk2, A330017A19Rik, Cebpz, Fetub, Ptp4a1, Adgrg6, Fam114a2, Sf3b4, Gm6658, Brcc3, Gstm4, Crtap, Nsun5, Fa2h,
Melk, Atpsckmt, Chrnb2, Clec16a, Amt, Dmwd, P4htm, Kif18a, Cimap1b, Casq2, Mrpl3, Arglu1, Top3b, Kalrn, Ulk2, Vps13b, Snupn, Btaf1, Aqp5, Sync, Ccdc171, Kirrel3, Zmym1, Foxo3, Larp4,
Cux1, Zfp414, Ttc34, Clip3, Dhps, Ccm2, Slc35a4, Khdrbs1, Fhl3, Ciita, Adcy2, Zfp712, Adam5, Als2, Hoxd10, AW551984, Mllt10, Exoc1, Proser1, Urm1, Sarm1, Xkr6, Sde2, Rgs2, Utp23,
Tbl2, Zfp511, Gtf2f2, Tbc1d14, Acp1, Spsb4, Nxph3, Naga, Styk1, Aup1, Ccng2, Fkbp1b, Ca12, Ssbp4, Hspe1, Nlrx1, Cdc45, Mfsd2a, Defb1, Tmem150a, Gm2a, Ncapg2, Usp46, Pfdn2, Kmt5a,
Zswim5, Fitm2, Zfp988, Phyhipl, Epc1, Ncald, Lyplal1, Ubl5, Mipep, Prkcb, Disc1, Mafg, Ifih1, Snd1, Mgst2, Sav1, Cpsf4l, Nemp2, Timm50, Polr2m, Nufip1, 1700056E22Rik, Klhdc8b, B4galt2, Dmrt1,
Map2k6, Comt, Hspa1l, Mcrip1, Slc26a4, Vsx2, Sik1, Rab18, Tia1, Ncam1, Angpt1, Tymp, Eif5a, Septin11, Tob1, Aptx, Ggcx, Btg1, Mcm8, Ebf4, Col11a1, Rwdd2b, Spcs2, Tcf4, Prnp,
Rgs9bp, Eps15l1, Vgll2, Fzd7, Mrps23, Pias4, Rbm17, Frs3, Zfp536, Mob1a, Smcr8, Luzp2, Pafah1b3, Gnaz, Il10ra, Kin, Gata2, Magi2, S1pr1, Terf2, Gxylt1, Gm7008, Ung, Zkscan8, Frmd5,
Ncbp2as2, Clint1, Pde9a, Cd79b, Zfp750, Mt-Cyb, Efna5, Mfn2, Sncaip, Sct, Kpna1, Arf4, Gcsh, Nelfa, Ugp2, Itpr3, Nod1, Sec61a2, Eeig2, Zmynd12, Arc, Ipo11, Ebf2, Med21, Cox6a1,
Setd7, Gm9, Dedd2, Rec114, Ppp1r21, Srp14, Atg3, Atp13a4, Ogfr, Vps26b, Calcoco1, Slc8b1, Rbm47, Ntn4, Cdc123, Zfp518a, Slc16a1, Btbd8, Socs1, Tmsb10, F2r, Fam193a, Rnd2, Mc4r, Itpka,
Qtman, Tnfsf13b, Man1a, Rangrf, Map1b, Fbxo15, Pold3, Kcnc2, Efcc1, Rbm4, Snai3, Frmd6, Thap11, Lcp1, Tstd3, Nop14, Zfp346, Zkscan3, Zfp704, Mroh6, Gapdh, Katnip, Prrt1b, Chid1, Klf9,
Atad2, Med18, Eif3m, Psmd12, Otub1, Coq9, Hdgfl3, Glipr2, Apmap, Gck, Cops7b, Wdr36, Rfk, Nt5c1a, Bin1, Dennd2c, Nexmif, Hdgf, Acvr1b, Dhx37, Cdc50b, Gabrb3, Nagk, Ep300, Slc46a3,
Zfyve9, Clasp1, Fbxl21, Trap1, Rnf185, Tnnt3, Rnaset2a, Pcsk9, Rxfp2, Mrpl58, Pde8a, Paqr3, Metrnl, Smim14, Mrfap1, Arih1, Rps6ka3, Zswim7, Mapkapk2, Rtn4ip1, Lmtk3, Ubl4a, Numbl, Pdgfd, Gbx1,
Rab3ip, Slc31a2, Pla2g7, Nfat5, Ecpas, Fhl1, Slain2, Atat1, Pomp, Rnf139, Ndufb10, Rps6ka5, Plcb3, Gtf2ird2, Riox2, Pemt, Trmo, Mctp2, Yy1, Adnp, Wee1, Slc26a9, Macrod1, Cdr2, Ntn1,
Adamts7, Scly, Usp29, Pdhb, Tmem175, Prkd3, Tm9sf2, Tcerg1, Msr1, Dio3, Mmachc, Fut1, Pak2, Glis2, Romo1, Dbi, Myo5c, Gls2, Wdr1, Sp3, Zfp563, Zfp286, Blcap, Kiaa0100, Gabbr1,
Cmtr1, Taf1a, Gng4, Sec61a1, Rnf11, Vgf, Cln6, Naa38, Ndufs4, Zbtb16, Zfpm2, Ddx46, Lyrm9, Psma8, Slc6a15, Iscu, Asap3, Dmrta2, Coxfa4, Tfrc, Igsf21, Slitrk3, Skic3, Ascl1, Lamb3,
Coro7, Slc35b3, Zfp516, Kcnq4, Bub1b, Tcf7l2, Pheta1, Nin, S1pr2, Baiap2l2, Sinhcaf, Galr3, Unc13a, Snx8, Hdac7, Ranbp17, Set, Lnx2, Ffar4, Zfr, Fstl4, Fbxo39, Rem2, Zbtb22, Pdcd2,
Hikeshi, Mtfr1, Lysmd3, Arhgap31, Shc3, Vps4b, Mef2d, Zbtb46, Cdk9, Snapc2, Ucp2, Rims2, Setd2, Xylt1, Eras, Sdr39u1, Gid4, Hes1, Dscam, Edrf1, Ak4, Rela, Ubash3a, Zfp821, Mcfd2,
Macrod2, Septin7, Gm9922, Mrps18a, Btbd19, Ankrd42, Inka2, Dmrtb1, Ddhd1, Tspan13, Brwd3, Tbca, Homer2, Catsperg1, Atp2c2, Rgs3, Nell2, Megf11, Zfp385a, Fam124a, Tank, Trim41, Thoc7, Mrps5, Exosc3,
Mob3b, Vps72, Nsrp1, Fabp3, Crlf2, Rbms1, Rnf19a, Gars1, Cox7c, Nradd, Arid5b, Six2, Wdr82, Tmem64, Tor3a, Smim40, Atxn7, Bmp7, Notch4, Supt16, Rad52, Nefl, Abcb8, Dpm1, Bcas3,
Ube2w, Ly75, Tut1, 4930503L19Rik, Morn1, Vapa, Fbxo46, Atxn7l1, Trappc9, Ergic1, Rheb, Mpv17l, Sec23ip, Gga3, Fancf, H2bc21, Gfra3, Tex2, Srpra, Rnf19b, Aff4, Frmd4a, Cib1, Cnbd2, Gabrg3,
Men1, Rcc1l, Lyst, Ppa1, Jade1, Vamp4, Crat, Slc25a11, Prr15l, Sfr1, Rasa1, Plekhg1, Tmc6, Mpv17l2, Bmp2k, Oat, Scimp, Ago1, Myrf, Cyba, Zfp143, Ube2i, Pdss1, Atg16l2, Zfp473,
Cct5, Adcy7, Nqo1, Saxo6, Ppp1r13b, Soat1, Samd14, Aamdc, Kif14, Mia2, Efna1, Tmem253, Hecw2, Dsp, Mlh1, Npy2r, Zfp444, Ppp4r2, Synj2bp, Prr11, Itpa, Emc2, Shroom1, Tbrg1, P2ry1,
Rnf145, Cib2, Nfx1, Ptpa, Stc2, Gtf3c4, Gm28047, Rai1, Ppp1r1b, Iqcc, Vps39, Abcb9, Sar1a, Mak16, Vstm2b, Shtn1, Polr2c, Ttc17, Gm20458, Maskbp3, Ppp1r14c, Pidd1, Slc25a15, Msh3, Krt42,
Cdyl, Alad, Ufd1, Sec31a, Fth1, Slc25a46, Htr1a, Myh9, Nsd3, Ears2, Clcc1, Mlycd, Dner, Rars1, Slc40a1, Cldn3, Cyp4f13, Slc27a2, Tbc1d15, Papln, Opn3, Bag1, Tafa4, Wdr17, Hoxd4,
Reep1, Nup62cl, Mob3a, Nol10, Rpl35, Kcnk4, Dock4, Ddb2, Ccnt2, Cyp46a1, Mccc1, Zfyve19, N4bp2, Atosb, Matn4, Alkbh5, Sumo1, Gpx7, Ahcyl2, Kcnh6, Klf10, Anks3, Ppp1r14b, Pip5k1a, Anp32b,
Ipmk, Zfp36, Spink2, Gdf6, Fxyd7, Cplx3, Yeats2, Treml2, Actr2, Dlx3, Pkd1, Miga1, Rnf208, Trpm8, Nags, Nmbr, Gstp3, Tnfrsf26, Aldh1b1, Etv1, Pwwp3a, Lmnb1, Slc60a2a, Arhgap32, Pnp,
Tdrkh, Dlx2, Fam111a, Otub2, Rexo4, Igfbp3, Bdnf, Ulbp1, Filip1, Selenow, Zfp1, Polr3d, Elp4, Vac14, Cd276, Thumpd1, Eif1ad, Gprc5a, Oxr1, Sack1h, Mettl2, Zfp280b, Fgf4, Pdxk, Aars1,
Plxna2, Nol4l, Flt3, Zfp771, Mlf1, Vps51, Mcoln2, Snrk, Atad1, Ccdc61, Fsd1l, Ilrun, Stard4, Zfp646, Gpalpp1, Ucp1, Commd4, Nars2, Farp1, Tent5c, Rnf151, Tmem217, Plcb1, Astl, Cdv3,
Taf15, Borcs6, Fyttd1, Chst1, Selenoi, Inppl1, Mcm3, Ptk2, Nrn1, Kcns1, Gab2, Xpnpep1, Dus3l, Sec23a, Brix1, Serpinb6c, Ubox5, Isy1, Gpatch11, Mepce, Cd47, Slc35f2, Apln, Pax2, Ercc3,
Pcyt2, Fnbp1, Lancl1, Rad51d, Nrm, Klhl34, Zbed4, Prdx5, Carhsp1, Slc16a2, Mapk8ip1, Elmo1, Zbp1, Serinc4, Sf1, Aifm2, Cadps2, Rpl31, Adamtsl3, Frmpd4, Vrk3, Wdr86, Map3k12, Tmem156, Hapln2,
Vcpip1, Cog1, Rab3d, Adgrb2, Zfp408, Hemk2, Ncs1, Septin2, Tlnrd1, Slc30a3, Gimap8, Mettl18, Vcpkmt, Ctnna2, Timm9, St3gal3, Lrrc40, Stoml2, Tmem79, Fam110b, Fgf10, Jpt1, Got2, Gabbr2, Copg1,
P4ha1, Fbxl20, Ccnf, Rorc, Map2k2, Trappc6a, Igsf11, Zfp609, Lekr1, Cd164, Mettl3, Usp45, Psma2, Nt5dc3, Nfatc2, Aen, Tmem170b, Mtfr1l, Sdccag8, Cobll1, Hpcal1, Tnip2, Sel1l, Efhd2, Pex1,
Pld2, Usp36, Matn3, Gucy1b1, Gas1, Tanc2, Ttc16, Slc38a11, Brwd1, Zfp112, Ddx39b, Ebag9, Stmn2, Fuom, Cdca7l, Pold4, Neu2, Bud23, Nck1, Scn1b, Oxnad1, Snap47, Mrm3, Lefty2, Sco1,
Pcnx2, Cxxc4, Amot, Capn1, Trim37, Eml2, Akr1a1, Mrrf, Pnrc2, C1galt1, Lin9, Isoc1, Gatc, Kifc5b, Reps2, Casp8, Rab4a, Cdk7, Nectin1, Sft2d2, Sema6c, Prxl2c, Tgfbr1, Nphp3, Dtx1,
Cenpa, Cox7a1, Bhmt2, Cep85l, Slc30a5, Ctnnbip1, Mipol1, Isoc2a, Mdm2, Klhl2, Obsl1, Setd6, 8030441M13Rik, Adrb1, Katnal2, Dhx33, Plekhg3, Rbks, Hspb9, Gpr68, Dusp1, Tbc1d13, Ift20, Nnmt, Nsun6,
Tamalin, Tnpo3, Cryzl1, Pcnt, Rita1, Mon1b, Evl, Exoc2, H2ac15, E2f2, Cdc16, Gm10384, Trim28, Syt7, Gramd4, B4galnt4, Arpp21, Usp30, Lmo3, Ppp3ca, Gm15217, Vmn1r82, Gjd2, Mtmr12, Uevld,
Prps1, Mrps24, Trpm2, Bhlhb9, Cd55, Mypop, Spmip7, Cyb5r1, Rbsn, Wdr83, Med29, Pnpo, Ecd, Cntfr, Sash1, Adk, Nt5c, Irak3, Kbtbd2, Ghdc, Sipa1l3, Prodh, Cbr1, Efemp2, Rab34,
Meis3, Afmid, Rps10, Rnf112, Ddx49, Elfn2, Dmrt2, Phf13, Rbis, Spin1, Rab11fip3, Pyroxd1, Gorasp2, Chka, Apba2, Rnpep, Adamtsl4, Tab1, Flad1, Ca11, Dnajc5, Nanp, Ube2l6, Zfp941, Tmem240,
Raph1, Slc25a13, Slc17a7, Shank2, Slc22a5, Gins2, Mrnip, Rbbp5, Nectin3, Tdh, Zfp280d, Adam23, Ptp4a3, Tpd52, Dtx3, Vps50, Trim26, Tnpo1, Cd44, Cnpy1, Sema5b, Gfpt2, Mcee, Palb2, Mideas,
Man2a1, Pdcd6ip, Ndfip2, Aldh1l2, H1f5, Narf, Atp6v0a2, Fgf8, Pou2af3, Gfm1, Mettl17, Polr2a, Dlx1, Pgls, Zbtb38, Plxnb1, Cenpv, Pex5l, Spta1, Dhx34, Btg2, Klhl35, Bcorl1, Phospho2, Fbxo33,
Adamts19, Adamts17, Cuedc1, Htr1b, Ccdc116, Pla2g10, Nkx2-1, Atf7ip, Phc3, Myg1, Ido1, Raver2, Samd15, Marveld3, Crem, Zar1, Dab1, Lrch3, Chrdl2, Sod1, Arrdc3, Speg, Foxo6, Igf2r, Rab28,
Dspp, Abhd15, Khdrbs2, Slc25a36, Or6b2, Tmem191, Tulp1, Cabp1, Arhgef12, Pfn4, Txlnb, Plxnc1, Cdh2, Xrn1, Ppp2r5a, Wdr33, Slc25a40, Cdc6, Map2k3, Smarcal1, Cmtm3, Mest, Klhl29, Ywhaq, Aldh9a1,
Specc1, Prdx6, Dcun1d3, Vasp, Hddc3, Stk33, Ccdc25, Farp2, Dnajc30, Vnn1, Klf14, Epha1, Cibar1, Osbpl2, Zbtb6, Pstpip2, Naa60, Prdx3, Snx10, Crcp, Adam19, Proca1, Klk10, Zmym6, Adnp2,
Zfand3, Ywhaz, Chn1, 2610028H24Rik, Tm7sf3, Msantd3, Lonrf2, Sirt4, Npy, Myo18a, Ism1, Lamc1, Foxred2, Stxbp6, Bacc1, Fgfrl1, Thumpd2, Map3k15, Kif20b, Srd5a3, Onecut3, Fam169a, Mrpl30, Tex19.1, Hlf,
Panx1, Slc29a2, Cox10, Slitrk4, Vps26c, Ogfrl1, Nfkbil1, Cd300lg, Cmah, Xrra1, Ccdc66, Pagr1b, Irgm1, Foxr1, Sel1l3, Rab24, Zfp707, Rab39a, Fhdc1, Brd1, Alkbh8, Galns, Zfp488, Manbal, Pgap1,
Ggct, Rpl21, Mast3, Hacd2, Yars1, Camsap2, Ppp2r2b, Mrpl24, Trio, H2ac25, Rtel1, Pipox, Tm9sf1, Sec24c, Dysf, Lrfn5, Tubgcp4, Cops8, Lgals8, H2-Aa, Dnajc10, Shc2, Sned1, Pisd, Igsf9b,
Runx1t1, Bola2, Pdp1, Slc47a1, Cntn4, Mapt, Abr, Bhlhe23, Tex11, Nfia, Enox2, Gatm, Peds1, Tmem62, Srr, Tent5d, Tmem203, Trpc4, Ankhd1, Htra4, Cd59a, Cul7, Hectd2, Xrn2, Snx13,
Prdm6, Crebl2, Fank1, Hs6st2, Maml1, Tesk1, Rhbdf2, Cap1, Tenm1, Ttc7, Frmd4b, Rbak, Pura, Fbxl5, Mmaa, Naa20, 4930519P11Rik, Sra1, Capza2, Samm50, Zfp292, Fzr1, Sharpin, Hoxa1, Kcns3,
Napa, Ccdc68, Pde4d, Smc5, Ten1, Egfl7, Plaur, Cdk10, Scfd2, Myadml2, Chpf2, Mtnd4l, Zbtb41, Ubr3, Mis18bp1, Podxl, Podn, Alox15, Ik, Ampd2, Tmpo, Selenom, Chd4, Chrnb1, Chek1,
Prkx, Prps2, Gpr85, Ppp4r4, Zfp526, Mrpl39, Mcu, Hprt1, Arpc4, Epb41l4a, Slc39a6, Spata6l, Map2k4, Msl3l2, Rnf8, Gtse1, Dut, Afdn, Snrpg, Snx11, Tcof1, Il6ra, Iqsec3, Wwc1, Zfp790,
Dlg4, Kcng1, Zyg11a, Tom1l2, Ddb1, Etv5, Tubb3, Metap1d, Hs3st3b1, Cxxc1, Timm21, Mphosph9, Clec10a, Wdr91, H2ac12, Mab21l2, Nek1, Arhgap28, Atp6v1g1, Tshz2, Tmem88, Wbp2, Cdkl3, Mmd, Cotl1,
Luc7l2, Psmd5, Safb2, Efhd1, Gpr146, Selenok, Psmd9, Scarb1, Zfp770, Isg20l2, Tnfrsf13c, Snx24, Skida1, Casp7, Zpbp, Ptchd1, Pacs1, Fam174b, Fastkd1, Gtf3c5, Hdhd2, Mmp11, H2bc18, Nudt9, Rnf144b,
Mrps18c, Pom121l2, Mab21l1, Samhd1, Slc25a53, Bmi1, Junb, Ly6h, Taf8, Epb41, Mrps17, Snai2, Fis1, Paf1, Tspan33, Pla2g2c, Smarca4, Zfp748, Zfp652, Tacr1, Olig1, Sipa1l2, Srgap1, Cops4, Slc1a6,
Slc8a3, Dzip3, Tmf1, Cmss1, Cntrob, Snrnp35, Pon3, Ube2s, Lrig3, Tcf7, Zfp428, Glul, Slc7a7, Gcn1, Fbxo40, Crygn, Unk, Zrsr2-ps1, Golga5, Nalf1, Bank1, N4bp1, Polh, Fstl1, Ccdc59,
Map1s, Nynrin, Rnf125, Tnfaip1, Zfp28, Acer3, Cd274, Htr6, Mfhas1, Nfs1, Ints5, Pik3cb, Id2, Spata31, Abcf3, Tmem47, Mgat5b, Sh2d3c, Mllt3, Ttk, Prr5, Smarcd2, Ogfod1, Ahnak, Wfdc10,
Atxn10, Hmx2, Trmt10a, Rasl10a, Eno3, H2-Q1, Rgs7bp, Rbpms, Zscan25, 1700001O22Rik, Slc25a51, Notch3, Six3, Gm9945, Kxd1, Zic1, Ctsa, Tmem267, Fam169b, Zdhhc4, Baz1b, Mbd5, Sema3c, Mfge8, Adprm,
Prkg2, Sox11, Mettl28, Det1, Rpl36, Slc29a1, Atp8a1, Dctn3, Acot1, Fam114a1, Ttyh2, Rabep2, Phf3, Taldo1, Carmil1, Rtn4rl1, Rasa4, Alg11, Snn, Gm5113, Pou3f3, Naa12, Nol12, Hmox2, Phyhip,
Nbl1, Zfp658, Zfp691, Psmg1, Aff2, Fam178b, Tmem38b, Gclm, Gins1, Mfap5, Atg13, Limd1, 1700010I14Rik, Afg3l2, Ninj2, Tmco1, Ubtd2, Xkr7, Prpf39, Mex3c, Trappc11, Hsdl1, Tpst2, Faap100, Mpzl3,
Mphosph6, Sap30, Ctnna3, Epb42, Dusp7, Fastk, Htr4, Tdrd5, Mmgt2, Oaf, Nfu1, Tsen54, Map2k5, Rab20, Slc1a4, Slc9a7, Phf2, Eme1, Nfic, Dennd2b, Faf2, Slc10a4, Dmc1, Atp5mk, B3galt5,
Cmpk1, Adh5, Slc35f6, Acp3, Rae1, Bfsp1, Gabra2, Gm10961, Srgap2, Cfap65, Pdcd5, Smim43, Wdhd1, Lipe, Cdc42bpg, Ube2a, Mkln1, Tmem234, Zcchc2, Slc1a5, Col16a1, Dnajc14, St3gal6, Trp53rkb, Nkx6-2,
Ezh1, Il33, Dars2, Oasl1, Prdm10, Nacc1, Dpysl2, Stam2, Acot13, Tmem131, Mrpl20, Nkain1, Ak1, Foxh1, Atxn3, Ndc80, Tcn2, Spaca1, Nhlrc3, Pus10, Dapk1, Skor2, Cenpx, Hexa, Ipp,
Slc7a5, Hoxb3, BC051142, Dus1l, Fam78b, 6430550D23Rik, Cbarp, Draxin, Phf11, Lingo2, Dna2, Ttll10, Dok1, Spp1, Skor1, Cadm4, Wars1, Jaml, Pglyrp2, Aatk, Pgap6, Polg, Psmb1, Plagl1, Serf2,
Rfx1, Epn2, Tmem68, Prox1, Cstf2, Cacna2d2, Cdx1, Cep19, Mfsd6l, Bltp1, Acot9, Pard3b, Klk1, Cdc42se1, Fam219a, Ctbs, Sema6b, Ypel5, Ptprz1, Anapc4, Prickle1, Tmem69, Wnt5b, Mcm10, Arpc1b,
Acad9, Marchf4, Nub1, Rps29, Rpe, Rock1, Amer2, Snhg16, S100a13, Rnf25, Prr5l, Ppm1g, Cdk5r1, Rps12, Colec12, Lin28a, Cdc14a, Stx3, Loxl3, Vamp5, Smarca1, Cbln4, Nicol1, AU018091, Cdh8,
Cnot12, Cald1, Mtx3, Rbm38, Fbxw8, Tent4b, Lrg1, Spock3, Helb, Ifrd1, Kcnn2, Pcid2, Prc1, Pigs, Zc3h7a, Pmaip1, Peg3, Nkx1-2, Wdr45, Septin10, Bicdl1, Prdm2, Cdc27, Tyw5, Ttyh3,
Asph, Marchf1, Kcnb1, Necab2, Spred1, Armc10, Elp6, Trim8, Avpi1, Ccn1, Plcxd2, Smox, Mpzl1, Emc6, Acvr1c, Rnf216, Dpy30, Irag2, Slc8a2, Ipo5, Klhdc3, Lhx2, Ifnar2, Rbm4b, Ints3,
Ccndbp1, Tmem161b, Adamts9, Trappc1, Fcho2, Mterf3, Atmin, Ss18, Pid1, Dimt1, P2rx2, Aftph, Ppp2r5d, Ccn2, Ccnq, Zfhx3, Apoo, Mrpl45, Serpine2, Thap7, Prxl2b, Fam13c, Gipc1, Jdp2, Spag5,
Gm3468, Mcm4, Nadk, Lrrc8d, Yipf2, Commd1b, Atp6v1c2, Tesmin, Srrm3, Mynn, Ccar1, Mettl8, Cdc42, Reep3, Malt1, Alox12e, Gkap1, Usp8, Nppb, Chmp1a, Map10, Polr1e, Hnrnpf, Dab2ip, Bptf,
Kif21a, Sbspon, Sephs2, Adra1d, Gm21738, Ube3b, Acbd4, Ltb4r2, Lin52, Kcnd2, Dnai1, Tmem235, Map1a, Hyal2, Elovl5, Slc38a3, Cblc, Aatf, Pdlim7, Prmt7, Gnl3l, Cryl1, Ksr1, Cpne8, Nkain3,
Wdr18, Wnt3, Plcl2, Srsf11, Marf1, Bmpr2, Jade2, Edn1, Xab2, Ptcd2, Dapk2, Hoxb4, Tmem50a, Rbm7, Kif13a, Crocc, Foxd4, Gli2, Pitx2, Mtrr, Zfp672, Atp6v1f, Brpf3, Ccr10, Foxa3,
Slc16a14, Kdm4b, Nav2, Hus1b, Utf1, Gtf2i, Phc2, Tmem100, Stk39, Evpl, Fhip1b, Icosl, Col13a1, Scap, Vgll3, Tial1, Nat9, Pcnx4, Snx6, Trp53rka, Flnb, Hnrnph2, Pard3, Eif3c, Golga7,
Polm, Vmn1r4, Zmynd11, Slc35g2, Pi4k2b, Spata25, Dedd, Pik3ap1, Fbxo31, Htr2c, Dtnbp1, 8030474K03Rik, Rasal1, Ube2b, Rhbdl3, Anxa2r2, Agpat5, Lrrc61, Fezf1, Ppfia1, Eya1, Pcgf1, Pcif1, Trim68, Xkr8,
Kif19a, Fam110c, Setbp1, Rpp25, Stard7, Osgep, 4933427D14Rik, Josd1, Armcx1, Tmtc4, Kirrel1, Usp32, Cenpu, Zfp607b, Snap25, Sulf2, Nudt1, Ect2, Dhx9, Plekha2, Unc5d, Tnrc6c, Emp2, Mkrn3, Vax2,
Slpi, Tagln2, Smim20, Alg13, Il15ra, Hspa2, Npr1, Taf10, Rab12, Gpx1, Ttc39b, Isx, Qki, Hhex, Timp2, Adamts20, Pwwp2b, Orc4, Tmem198, Ssr3, Snx9, Cutc, Plxna4, Etv4, Shisa6,
Cacnb3, Fhod3, Lime1, Ptgis, Zfand2b, Cdipt, Pdgfa, Hoxd9, Slc12a6, Prn, Zfp385b, Hs3st3a1, Dpagt1, Ttc9, Nemp1, Ugdh, Sema4g, Zfp706, Calm3, Abcd3, Maf, Rpf1, Arl3, Rbbp4, Nptx1,
Zfp438, Trh, Cbx7, Pdp2, Sertm2, AA986860, Mterf4, Zbtb20, Vipr2, Gnpnat1, Fkbp10, Rabep1, Stx18, Tle5, Mier1, Tmem43, Ampd3, Slc9a2, Tnni3, Cbx4, Hibch, Atg4d, Gpd2, Zic4, Tgm3,
Eif1, Grin3b, Toe1, Dock9, Cox5b-ps, Fam120c, Efna4, Ercc6, Pou2f1, Vps33a, Slc15a5, Prkcz, Vamp2, Jrkl, Otop2, Stx5a, Ube2j1, Ppp1r36dn, Ywhah, Wnt2b, Suds3, Nop2, Ak9, Vps26a, Lrrc34,
Tbc1d1, Ankrd13c, Dnajc22, Gm10722, Ank2, 6430548M08Rik, Ackr3, Rpp30, Entpd7, Hectd3, Gen1, Ccno, H2ac11, Hpcal4, Septin1, Cartpt, Hsh2d, Bbs10, P3h3, Cast, Slc25a4, Tex264, Hlcs, Coq8a, Kctd19,
Gata5, Kctd13, Atraid, 2310003L06Rik, Cyp2s1, Psmb3, Pianp, Ezh2, Zfp160, Efna2, Mvd, Gm11627, Tox3, Sh2b3, Zbed3, Tmem184a, Cpt1a, Lonrf3, Plekhh3, Nbea, Zp3, Ubxn1, Qng1, L3mbtl2, Ift46,
Ccdc43, Supt6, Pcdhgc3, Faah, Fgfr4, Slc22a17, Trim3, Rell2, 2010109A12Rik, Abhd10, Il1rap, Crybg1, Ednrb, Gtf2h4, Bop1, Zc3h14, Sowahd, Nrg2, Gm28043, Itpk1, Cebpa, Mcm3ap, Kif3a, Qrich2, Bub3,
Eif4g3, Tnfrsf14, Mroh5, Spink10, Egr1, Aprt, Fbxo44, Uap1l1, Rpl37a, Unc5c, Fgf18, Ganc, Gtf2a2, Aqp3, Entrep3, Cbx8, Calm2, Tmco4, Galr1, Ptpn6, Sfxn5, Megf9, Trnp1, Lpp, Smpd2,
Gabrb1, Urb2, Anxa5, Slc7a6os, Eps15, Degs2, Slc2a5, Pom121, Marcks, Clspn, B4gat1, Glipr1l1, Tmem59l, Atp1b2, Sec61b, Clstn2, Dis3, Orc5, Magi1, Stxbp1, Fzd10, Mrpl44, Prss35, Fosb, Pkp2,
Nuak1, Sort1, Adck5, Lbx1, Gal, Pank1, Syce1, Npm1, Maip1, Sorcs3, Tdrd1, Gtf2h1, Gmeb2, Or52n4, Zdhhc13, Nosip, Foxc2, Celf1, Uso1, Ing4, Fcho1, Epcam, Pcnp, Ovca2, Arl4d,
Lrrc63, Cdc42bpb, Tnc, Tspyl5, Sdcbp, Gpx6, Msn, Dap3, Pla2g5, Cnep1r1, Stt3a, Apod, Fus, D16Ertd472e, Sarnp, Ust, Phactr4, Dzank1, Snx15, Npas2, Me2, Zfp568, Cyp39a1, Zfp277, Rps16,
Slc27a4, Mycs, Sfswap, Gm21836, Dr1, Parp11, Ccne1, Galnt9, Skic2, Sdhaf3, Hsp90aa1, Ebf1, Numb, Pawr, Tex12, Clstn1, Vdac3, Alg10, Sec14l1, Spmip8, Ftl1, Zdhhc24, Taf6, Rhot1, Kdm3a,
Atg2b, Foxn2, Dcun1d2, Recql, Eif3k, Mapk14, Pacsin3, C2cd5, Frmpd1, Zfp207, Npbwr1, Panx2, Arl5a, Acads, Pdcl3, Tmem263, Fgf15, Fbxo21, Usp43, Ric8b, Kat8, Zfp940, Itgb1, Setx, Hoxc8,
Trdmt1, A830031A19Rik, Tspan18, Palld, Slc12a8, Poglut1, Tmem270, Cep63, Gatd3a, Cdk5rap3, Meis2, Galnt2, Taok1, Tprn, Ep400, Nampt, Bnip3, Plpp1, Gabpb1, Sack1f, Mapkbp1, Mea1, Plpp2, Scarf2, Lix1l,
Rspry1, Trhde, Tent5a, Ssbp3, Srek1ip1, Grin2c, Rgs12, Psme1, Gyg1, Lrrfip2, Gm10406, Apbb2, Brap, Pno1, Lama5, Sos2, Mtarc2, Kcnh8, Ifi30, Ildr2, Lgr4, Cxcr4, Phldb2, Fads2, Cpne5,
Arhgef10l, Abcb1b, Enkd1, Ap1g1, Snrpe, Lca5, Nedd1, Acot4, Pofut4, Bcap31, Hypk, Atf5, Srms, Nlrc3, Ccdc159, Metap1, Nkrf, Tnfsf11, Qrfpr, Mri1, Gart, Upf3a, Cep170, Tmem181a, Oga,
Cpt2, Scaf1, Dchs2, Lacc1, Gm10447, Plgrkt, Dctd, Col25a1, Tbc1d32, Swi5, Cdh11, Itpkb, Alms1, Rsph3b, Lrrc1, Epb41l5, Clvs2, Fastkd2, Vangl2, Medag, Anp32a, Prkn, Scyl1, Ccdc85b, Zscan10,
Kcnj8, Zfp708, Hnrnpu, H2bc7, Tmem14c, Hmg20a, Slc35e4, Gjb3, Gm11992, Atp2a2, Maml2, Cecr2, Zcchc24, Qrfprl, Lpar2, Pgs1, Exosc4, Galnt1, Fuz, Pex6, Plekhf2, Rab6b, Ube4b, Dgcr6, Sdf2,
Mpv17, Abhd12, Rab7, Shld1, Rrad, Abcc5, Ipo8, Plekhg5, Gabra5, Kcnk6, Mgat3, Lrrc56, Ldb1, Itgb4, H6pd, Nfkbid, Utp14b, Hells, Pramel12, Hoxa11, Znhit6, Sec31b, Adcy9, Retreg2, A530084C06Rik,
Carnmt1, BC106179, Snrpd3, Efcab7, H2az2, Wdr3, Lcmt2, Bpnt1, Gorasp1, Gm3086, Cbfa2t2, Arl8a, Sox1, Dennd5b, Mllt6, Hand1, Cfap263, Evi5l, Sesn1, Fdxr, N4bp3, Kcnq2, Dusp8, Kdr, Msx2,
Saxo2, Aanat, Chtop, Rasgrp1, Btbd7, Pdk1, Gon7, Eif4e3, Slx1b, Trappc2l, Tdrd7, Eef1a1, Tbc1d2b, Alg2, Trabd2b, Sugt1, Rcsd1, Ctnnb1, Hopx, Cisd2, Arhgap8, Foxg1, Ap1b1, Adamtsl5, Slc41a1,
Cwc22, Myh14, Gpbp1l1, Aqr, Mrps22, Chd3, Dcaf13, Chn2, Cdkal1, Tomm40, Gldc, Rap2a, Klc1, Vgll1, Pcsk5, Eya3, Plekho1, Gdi1, Pitpnm3, Necap2, Ctif, Gsk3a, Champ1, Grk4, Ggt7,
Mt2, Tbce, Ttc5, Gm10190, Ski, Srcap, Syngr2, Scn4b, Fgf2, Cxcl16, Ap1s1, Per2, Stk32a, Ap1ar, Hoxd12, Ptprd, Arap2, Tet2, Rap1b, Fem1c, Slfn5, Csgalnact1, Atp13a3, Tsg101, Nmt2,
Ca2, Pld3, Stambpl1, Srp68, Ppp2r2c, Zfp710, Adra1a, Tdrd6, Tpst1, Edc3, Amz1, Med22, Shisa9, Eif4a3, Spo11, Pla2g15, Rarres1, Adam33, Npc1, Mnx1, Slc25a19, Gk, Dock8, Sf3a3, Pus7,
Dnajc1, Rarg, Grb7, Ssx2ip, E2f3, Eed, Dtwd1, Lrp5, Cfap298, Ttll1, Lhb, Mtr, Ca10, Prr16, Mertk, Tmem9b, Osm, Mfsd6, Tm2d2, Hs3st4, Gucd1, Creld2, Ppp6r3, Slc39a8, Pym1,
Ltbp1, Kazald1, Chaf1b, Mfn1, Abce1, Rab22a, Xpo4, Col9a3, Scd1, Top2a, Zc3h6, Cadm3, Ehd3, Pcdh1, Ptpdc1, Serf1, Drg2, Ankrd12, Tle3, Cpne7, Arsa, Ubp1, Cfap91, Lingo3, Gga2,
Nfix, Jagn1, Ankrd33, Fuca1, Bcl11a, Rnf152, Nr1h3, Eif2ak1, Hoxa2, Alpk1, Nkap, Rnf26, Pabpc1, Slc35a1, Ccdc77, Arih2, Afg2a, Nfe2l2, Ube2z, Dnaaf1, Aldh16a1, Khdrbs3, Ssc4d, Cep128, Taf4,
Gucy1a1, Pmm1, Stk31, Frat1, Ppil6, Shisal1, Spata6, Elmod3, Pxmp4, Scoc, Klhl22, Gm13889, Mpped2, Dis3l2, Morc2a, Ppp1r14a, C1qbp, Ddx41, B930094E09Rik, Pxn, Ldb2, Shisa3, Stag1, Pheta2, Zc3h18,
Echdc1, Clic5, Pou4f1, Slc43a2, H2ac20, Ctf1, Zfp768, Capn5, Foxq1, Anapc2, Slc25a32, Efcab11, Ggnbp2, Osbpl6, Mrpl41, Adra2b, Htra2, Rpgrip1l, Mrps2, Gpld1, Mtg2, Plk1, Sdad1, Ankrd2, Upk3bl,
Slc72a1, Slc20a1, Ptp4a2, Actr5, Pex11b, Hif1an, Gzmm, Iglon5, Kdg4, Pgm2, Atp10d, Zfp81, Arid3a, Rasgrf2, Sh3bp5, Rpl22l1, Trip4, Grhl3, Hspbap1, Gdf7, Galt, Duox2, Rpl10a, Stk4, Lsm4,
St3gal4, Bnip1, Dcdc2a, Fancd2, Dlgap1, Rab3b, Tlcd2, Alx3, Dnaja2, Ccser2, Gfod1, Atp12a, Tmx1, Usp4, Coxfa4l3, Psma7, Cdh7, Lbx2, Dipk1c, Mcph1, Kdm7a, Lims2, Uhrf1, Cyb561a3, Fbxl8,
Odr4, Hectd1, Grm4, Gps2, Cnpy3, Fam20b, Psmd14, Nprl3, Slc1a2, Pctp, Zfp446, Hoxa7, Nkain4, Smurf2, Foxn3, Dph6, Reln, Tspear, Pcna, Tsc2, Grin2a, Znrf2, Tbata, Dnajc25, Hoxb5,
Xkr4, Nthl1, Fkbp6, Supt3, Ppp1r16b, Raet1e, Brca1, Large2, Patz1, Wipf1, Cbln1, Med7, St7, Pim3, Rsrp1, Zfp558, Chchd1, Arnt, Steap4, Abhd17c, Nubp1, Cidea, Fam98a, Lratd1, Cfap20dc,
Ms4a1, Mad2l1bp, Tnp2, Kitl, Cabin1, Alyref2, Tmem164, Kcnk5, Ralgapa2, CN725425, Caap1, Lrrn2, Esrp1, Drd4, Wdr26, Oprd1, Cry1, Vcl, Ngly1, Mlf2, Cradd, Morc4, Gm21863, Camta2, Fbxo48,
Tmem147, Brat1, E2f8, Adgre5, Cpxm1, Rara, Armc1, Lzts1, Slc35c1, Azi2, Hhat, Drd1, Rpap3, Csk, Cdt1, Ttbk2, Mapk11, L1td1, Top1mt, Ppm1m, Ppp1r2, Gbe1, Rhoj, Prkar1a, Ido2,
Rev3l, Nt5c2, Upk3a, Acin1, Lpin2, Rnf5, Rcan1, Rgs22, Gpr139, Por, Trappc3, Kyat3, Sh3bgrl2, Peli3, Dusp18, Ncoa6, Evi5, Fbh1, Scp2, Nmt1, Ada, Pi4ka, Tmem114, Nhlrc1, Gys1,
Klhl17, Creb1, Gla, Rprml, Irs4, Thrb, Actg1, Zfp956, Dscaml1, Mtmr2, Zbtb25, Tead2, Vash2, Lhx1, Zfp653, Cpsf2, Mocs3, Gpatch4, Ash2l, Rnf7, Reep4, Wasl, Celf6, Adcy5, Atg14,
Prokr1, Dpp9, Prelid1, Fpgs, Negr1, Tdg, Rhcg, Dph3
